KIAA1191 (Homo sapiens): relations recorded in curated interaction databases

KIAA1191 interacts with AIFM1 (IntAct/BioGRID) [PMID 29568061, 34079125]; AMMECR1 (BioGRID) [PMID 35831314]; APEX1 (BioGRID) [PMID 28986522]; APP (BioGRID) [PMID 21832049]; BICD2 (BioGRID) [PMID 28718761]; CACNA1A (IntAct/BioGRID) [PMID 21078624]; CARM1 (IntAct/BioGRID) [PMID 26186194, 28514442, 33961781]; CLPB (IntAct/BioGRID) [PMID 28514442, 33961781]; COL1A1 (BioGRID) [PMID 33961781]; COX14 (IntAct/BioGRID) [PMID 29568061]; FGFR4 (IntAct/BioGRID) [PMID 35384245]; GSK3A (BioGRID) [PMID 36779422]; GSK3B (IntAct/BioGRID) [PMID 21900206, 36779422]; HSPA4 (BioGRID) [PMID 33961781]; HSPA6 (BioGRID) [PMID 26186194]; HSPA8 (BioGRID) [PMID 26186194]; HSPA9 (IntAct/BioGRID) [PMID 28514442, 33961781]; HUWE1 (IntAct/BioGRID) [PMID 26496610]; IMMP1L (IntAct/BioGRID) [PMID 31617661]; MAPRE1 (BioGRID) [PMID 34079125]; MSH6 (IntAct/BioGRID) [PMID 26496610]; NELFB (BioGRID) [PMID 21153684]; NOL12 (IntAct/HPRD) [PMID 16169070]; NOTCH1 (IntAct/BioGRID) [PMID 27229929]; NPHS1 (BioGRID) [PMID 33961781].
KIAA1191 interacts with NUP58 (IntAct/BioGRID) [PMID 26496610]; PKD1L2 (BioGRID) [PMID 33961781]; PLGRKT (IntAct/BioGRID) [PMID 29568061]; POT1 (IntAct/BioGRID) [PMID 21044950]; PPP1CC (BioGRID) [PMID 30344098]; PRNP (IntAct/BioGRID) [PMID 18482256]; RAP1B (IntAct/BioGRID) [PMID 26496610]; RHOU (BioGRID) [PMID 26598620]; SCO1 (IntAct/BioGRID) [PMID 29568061]; SFXN1 (IntAct/BioGRID) [PMID 29568061, 34079125]; SLC25A12 (BioGRID) [PMID 32877691]; SMC1A (IntAct/BioGRID) [PMID 26496610]; SNCA (BioGRID) [PMID 18541383]; SORT1 (IntAct/BioGRID) [PMID 26496610]; SPAG9 (BioGRID) [PMID 33961781]; TERF2IP (IntAct/BioGRID) [PMID 26496610]; TRIM25 (BioGRID) [PMID 29117863]; UBR1 (BioGRID) [PMID 33961781]; VPS16 (IntAct/BioGRID) [PMID 26496610]; XPO1 (BioGRID) [PMID 26673895]; YWHAH (IntAct/BioGRID) [PMID 36931259]; ZRANB1 (BioGRID) [PMID 35944360].